Organism: Homo sapiens
Source: TargetScan Human 7.2
Method: predicted from conserved seed matches in 3' UTRs; 8mer sites are usually the strongest, then 7mer-m8 and 7mer-A1

Predicted targets whose best site is 7mer-a1 (51):
- ABI2 (abl interactor 2)
- ACACB (acetyl-CoA carboxylase beta)
- AGFG1 (ArfGAP with FG repeats 1)
- AMER2 (APC membrane recruitment protein 2)
- AMOTL1 (angiomotin like 1)
- APC (APC regulator of Wnt signaling pathway)
- ARIH1 (ariadne RBR E3 ubiquitin protein ligase 1)
- BCLAF3 (BCLAF1 and THRAP3 family member 3)
- BRI3BP (BRI3 binding protein)
- CALD1 (caldesmon 1)
- CBFA2T2 (CBFA2/RUNX1 partner transcriptional co-repressor 2)
- CBL (Cbl proto-oncogene)
- CFAP44 (cilia and flagella associated protein 44)
- CRAMP1 (cramped chromatin regulator 1)
- CSNK1A1 (casein kinase 1 alpha 1)
- DDI2 (DDI proteasomal shuttling factor 2)
- EEA1 (early endosome antigen 1)
- EVI5 (ecotropic viral integration site 5)
- FBXO30 (F-box protein 30)
- FJX1 (four-jointed box kinase 1)
- FNIP2 (folliculin interacting protein 2)
- FXR1 (FMR1 autosomal homolog 1)
- GABPA (GA binding protein transcription factor subunit alpha)
- GNPTG (N-acetylglucosamine-1-phosphate transferase subunit gamma)
- HACL2 (2-hydroxyacyl-CoA lyase 2)
- HMGN3 (high mobility group nucleosomal binding domain 3)
- JAG2 (jagged canonical Notch ligand 2)
- KCMF1 (potassium channel modulatory factor 1)
- KCND3 (potassium voltage-gated channel subfamily D member 3)
- LDHA (lactate dehydrogenase A)
- LYSMD3 (LysM domain containing 3)
- MLLT6 (MLLT6, PHD finger containing)
- NDRG3 (NDRG family member 3)
- NECTIN4 (nectin cell adhesion molecule 4)
- NPEPPS (aminopeptidase puromycin sensitive)
- OLR1 (oxidized low density lipoprotein receptor 1)
- PCDH17 (protocadherin 17)
- PDE8B (phosphodiesterase 8B)
- PSIP1 (PC4 and SRSF1 interacting protein 1)
- RAP1A (RAP1A, member of RAS oncogene family)
- SIM1 (SIM bHLH transcription factor 1)
- SLITRK3 (SLIT and NTRK like family member 3)
- STK24 (serine/threonine kinase 24)
- SYNE2 (spectrin repeat containing nuclear envelope protein 2)
- TGFBR3 (transforming growth factor beta receptor 3)
- TMEM248 (transmembrane protein 248)
- UBA2 (ubiquitin like modifier activating enzyme 2)
- UCHL5 (ubiquitin C-terminal hydrolase L5)
- UNC80 (unc-80 subunit of NALCN channel complex)
- WDR82 (WD repeat domain 82)
- YY1 (YY1 transcription factor)

Predicted targets whose best site is 7mer-m8 (110):
ACTN1 ADAM12 ADCY2 AHCYL1 AHR ANP32E ARID5B ASPHD2 ATP11A B4GALNT3 BHLHE41 CACNA1E CADM1 CCDC50 CDH5 CDYL2 CIT CLDN11 COX7C CPEB2 CSDE1 DCC DCLK1 DCUN1D5 DLGAP2
DOK6 EEFSEC ELAVL2 EML6 FAM131B FBN2 GAN GNAQ GPR107 GRIA1 HMGCS1 HOXC11 HOXD10 HYCC2 ITGB3BP JDP2 KCNA1 KCNC3 KDM4A KIAA0087 KIAA0408 KLF12 KRAS LARP4B LUZP1
MEF2A MGAT3 MTCL3 NCOA4 NHSL3 ONECUT2 OSBPL3 OTUD4 OTUD7B PAFAH1B1 PAFAH1B2 PDE3B PDZD2 PEG10 PEX5L PHOX2B POU3F1 PPP2R2C PPP2R5E PRXL2B PSD3 PSMD11 PTBP2 RAB30 RCC2
REEP5 RIMKLA RNF38 RPH3A RPL15 RUNX1T1 SBNO1 SCN2A SCN2B SEMA4G SETD7 SH3PXD2A SHPRH SLA2 SLC8A2 SMIM13 SPOCK1 STIM2 STRN TENM2 TET3 TGFBR2 TIMM8A TMEM151B TMEM198
TMEM65 TRERF1 TSPAN4 UBE2E2 UBE2R2 XKR6 ZBTB20 ZC3H12C ZNF207 ZRANB2

Predicted targets whose best site is 8mer (49):
PTPRF, UBE2H, RAI14, C4orf54, NAP1L5, RNF144A, CDK6, SNX13, CBLL1, ZMYM4, OGT, SREK1, MYNN, BCL7A, CLIC4, LMX1A, CPNE2, ARPP21, COL10A1, PPP4R2, USP37, SEC63, ADAMTS3, ZNF496, AFF4,
TSHZ3, B4GALT5, ST8SIA2, ESRRG, EVX2, MYCN, KDM7A, ZFHX4, TFDP2, EXOC5, SAMD12, ZBTB43, RBMS1, TARDBP, KPNA4, RBM41, LIN7C, MARCKS, RPRD1B, SEMA3C, ATXN1, SLC25A26, DHX40, KCTD9

microRNA family: miR-501-3p/502-3p
